Organism: Rattus norvegicus
Source: Rat Genome Database disease ontology annotations
Evidence codes: ISO sequence orthology

Genes annotated directly (1):
- Col6a3 (collagen type VI alpha 3 chain): ISO from OMIM; ISO from ClinVar PMID:25741868

Disease: Bethlem myopathy 1C
A Bethlem myopathy that has material basis in heterozygous, compound heterozygous, or homozygous mutation in the COL6A3 gene on chromosome 2q37.
Identifier: DOID:0061200
Synonyms: BTHLM1C
Parent terms: is a Bethlem myopathy; is a autosomal dominant disease; is a autosomal recessive disease
